microRNA set: Amine Oxidase reactions
Species: Homo sapiens
Database: miEAA, miRPathDB Reactome mature

microRNAs (1):
hsa-miR-564
